GO0007041 lysosomal transport
Homo sapiens, miEAA, miRWalk GO mature

microRNAs (15):
- hsa-miR-30c-5p
- hsa-let-7e-5p
- hsa-miR-122-5p
- hsa-miR-124-3p
- hsa-miR-33a-5p
- hsa-miR-215-5p
- hsa-miR-192-5p
- hsa-miR-335-5p
- hsa-miR-941
- hsa-miR-224-5p
- hsa-miR-590-3p
- hsa-miR-615-3p
- hsa-miR-30a-5p
- hsa-let-7a-5p
- hsa-let-7b-5p
